# peripheral T-cell lymphoma

Organism: Homo sapiens
Source: DISEASES (Jensen lab), knowledge channel; confidence from 1 to 5

A mature T-cell and NK-cell lymphoma includes a group of T-cell lymphomas that develop away from the thymus.

Genes annotated directly (5):
- ACTG1 (actin gamma 1): confidence 2, AmyCo
- KRT1 (keratin 1): confidence 3, AmyCo
- KRT14 (keratin 14): confidence 3, AmyCo
- ACTB (actin beta): confidence 2, AmyCo
- KRT5 (keratin 5): confidence 3, AmyCo

Identifier: DOID:0050749
Synonyms: peripheral T-cell lymphomas
Parent terms: is a mature T-cell and NK-cell lymphoma; is a T-cell non-Hodgkin lymphoma
Child terms with annotated genes: primary cutaneous T-cell non-Hodgkin lymphoma (5)
